actin filament bundle distribution
Danio rerio, ZFIN single-gene phenotypes, by affected structure or process

Any cellular process that establishes the spatial arrangement of actin filament bundles within the cell.

Identifier: GO:0070650
Parent terms: is a actin filament bundle organization
Aspect: biological process

Genes whose perturbation gives this phenotype (4):
- myh10 (myosin, heavy chain 10, non-muscle): (disrupted) AB + MO1-myh10 ZDB-PUB-141203-64
- myh9a (myosin, heavy chain 9a, non-muscle): (disrupted) AB + MO3-myh9a ZDB-PUB-141203-64
- ppp1r12a (protein phosphatase 1, regulatory subunit 12A): (disrupted) AB + MO2-ppp1r12a ZDB-PUB-141203-64
- tnni2a.4 (troponin I type 2a (skeletal, fast), tandem duplicate 4): (disrupted) tnni2a.4<sa58/sa58> ZDB-PUB-110124-2
